Organism: Homo sapiens
Source: Harmonizome dataset GeneRIF Biological Term Annotations
Set type: biological term
Association: gene-biological term associations from literature-supported statements describing functions of genes
Measurement: association by literature curation

Genes (11):
- TTN (titin)
- MPO (myeloperoxidase)
- FOS (Fos proto-oncogene, AP-1 transcription factor subunit)
- RANBP2 (RAN binding protein 2)
- JUN (Jun proto-oncogene, AP-1 transcription factor subunit)
- HSPD1 (heat shock protein family D (Hsp60) member 1)
- SLBP (stem-loop histone mRNA binding protein)
- F8 (coagulation factor VIII)
- PTMA (prothymosin alpha)
- PTBP1 (polypyrimidine tract binding protein 1)
- VWF (von Willebrand factor)

Set: entropic
